nitric oxide metabolic process
Rattus norvegicus, Gene Ontology annotations

The chemical reactions and pathways involving nitric oxide, nitrogen monoxide (NO), a colorless gas only slightly soluble in water.

Identifier: GO:0046209
Synonyms: nitric oxide metabolism
Parent terms: is a reactive nitrogen species metabolic process
Child terms with annotated genes: nitric oxide biosynthetic process (14); nitric oxide catabolic process (2)
Aspect: biological process
Evidence codes: IDA direct assay; IEA electronic annotation; IEP expression pattern; ISO sequence orthology; ISS sequence or structural similarity

Genes annotated directly (11):
- Ahr (aryl hydrocarbon receptor): involved in, IEP PMID:31489946
- Ahrr (aryl-hydrocarbon receptor repressor): involved in, IEP PMID:31489946
- Arnt (aryl hydrocarbon receptor nuclear translocator): involved in, IEP PMID:31489946
- Cps1 (carbamoyl-phosphate synthase 1): involved in, IEA; ISO
- Cyp1a1 (cytochrome P450, family 1, subfamily a, polypeptide 1): involved in, IEP PMID:31489946
- Nos1 (nitric oxide synthase 1): involved in, IEP PMID:31489946
- Nos3 (nitric oxide synthase 3): involved in, IEP PMID:31489946
- Ppara (peroxisome proliferator activated receptor alpha): involved in, IEP PMID:31489946
- Sod3 (superoxide dismutase 3): involved in, ISS; ISO
- Tlr2 (toll-like receptor 2): involved in, IDA PMID:16973131
- Tlr6 (toll-like receptor 6): involved in, IDA PMID:16973131

Further genes annotated to more specific terms (13):
- Cyb5b (cytochrome b5 type B)
- Cyb5r3 (cytochrome b5 reductase 3)
- Cygb (cytoglobin)
- Cyp1b1 (cytochrome P450, family 1, subfamily b, polypeptide 1)
- Mtarc1 (mitochondrial amidoxime reducing component 1)
- Mtarc2 (mitochondrial amidoxime reducing component 2)
- Nos2 (nitric oxide synthase 2)
- P2rx4 (purinergic receptor P2X 4)
- Por (cytochrome p450 oxidoreductase)
- Rora (RAR-related orphan receptor A)
- Slc7a2 (solute carrier family 7 member 2)
- Slc7a6 (solute carrier family 7 member 6)
- Spr (sepiapterin reductase)
